craniotubular dysplasia Ikegawa type
Danio rerio, Alliance of Genome Resources disease annotations

A craniodiaphyseal dysplasia characterized by childhood-onset short stature in association with macrocephaly, dolichocephaly, or prominent forehead that has material basis in homozygous or compound heterozygous mutation in the TMEM53 gene on chromosome 1p34.1.

Identifier: DOID:0112340
Synonyms: CTDI; TMEM53-RELATED CRANIOTUBULAR DYSPLASIA
Parent terms: is a autosomal recessive disease; is a craniodiaphyseal dysplasia
Evidence codes: IEA electronic annotation

Associated genes (1):
- tmem53 (transmembrane protein 53): implicated via orthology, IEA based on TMEM53 (Hsa), Tmem53 (Mmu)
